Organism: Homo sapiens
Source: miEAA, miRTarBase mature

microRNAs (49):
- hsa-miR-513c-3p
- hsa-miR-133b
- hsa-miR-9-5p
- hsa-miR-6768-3p
- hsa-miR-3606-3p
- hsa-miR-494-5p
- hsa-miR-4639-3p
- hsa-miR-218-5p
- hsa-miR-4755-5p
- hsa-miR-6843-3p
- hsa-miR-10a-5p
- hsa-miR-6083
- hsa-miR-6832-3p
- hsa-miR-6841-5p
- hsa-miR-410-3p
- hsa-miR-6833-3p
- hsa-miR-92a-1-5p
- hsa-miR-3120-5p
- hsa-miR-5011-5p
- hsa-miR-513a-3p
- hsa-miR-6809-3p
- hsa-miR-190a-3p
- hsa-miR-6888-3p
- hsa-miR-3124-3p
- hsa-miR-6512-5p
- hsa-miR-323b-5p
- hsa-miR-133a-3p
- hsa-miR-4753-3p
- hsa-miR-4768-5p
- hsa-miR-5006-3p
- hsa-miR-130b-5p
- hsa-miR-510-5p
- hsa-miR-3162-3p
- hsa-miR-129-5p
- hsa-miR-211-5p
- hsa-miR-659-3p
- hsa-miR-6755-5p
- hsa-miR-504-5p
- hsa-miR-10b-5p
- hsa-miR-4307
- hsa-miR-29b-2-5p
- hsa-miR-410-5p
- hsa-miR-6839-3p
- hsa-miR-204-5p
- hsa-miR-1277-5p
- hsa-miR-6848-3p
- hsa-miR-623
- hsa-miR-1304-3p
- hsa-miR-6794-3p

microRNA set: POU2F2
